Organism: Mus musculus
Source: miEAA, GO Annotations indirect mature

microRNAs (13):
- mmu-miR-466i-3p
- mmu-miR-362-3p
- mmu-miR-466m-3p
- mmu-miR-15a-5p
- mmu-miR-27a-3p
- mmu-miR-29b-3p
- mmu-miR-23a-3p
- mmu-miR-342-3p
- mmu-miR-466o-3p
- mmu-miR-377-3p
- mmu-miR-466f-3p
- mmu-miR-329-3p
- mmu-miR-24-3p

microRNA set: PUMA-BCL-xl complex (GO:0097143)
